Gene set: Right spherical power 5084 raw
Species: Homo sapiens
Database: Enrichr library UK Biobank GWAS v1
Set type: genes mapped to variants associated with a trait
Resource: https://www.ukbiobank.ac.uk/tag/gwas/

Genes (121):
- A2M (alpha-2-macroglobulin)
- ABI3 (ABI family member 3)
- ACAA2 (acetyl-CoA acyltransferase 2)
- ACO2 (aconitase 2)
- ACVR2A (activin A receptor type 2A)
- ADAMTSL1 (ADAMTS like 1)
- AGPS (alkylglycerone phosphate synthase)
- AKAP6 (A-kinase anchoring protein 6)
- ANKRD1 (ankyrin repeat domain 1)
- ANTXR2 (ANTXR cell adhesion molecule 2)
- APH1B (aph-1B gamma-secretase subunit)
- APOE (apolipoprotein E)
- ATM (ATM serine/threonine kinase)
- BCAS3 (BCAS3 microtubule associated cell migration factor)
- BICC1 (BicC family RNA binding protein 1)
- BMP3 (bone morphogenetic protein 3)
- BMP4 (bone morphogenetic protein 4)
- CA12 (carbonic anhydrase 12)
- CCDC91 (coiled-coil domain containing 91)
- CD55 (CD55 molecule (Cromer blood group))
- CDHR1 (cadherin related family member 1)
- CDKN3 (cyclin dependent kinase inhibitor 3)
- CFAP299 (cilia and flagella associated protein 299)
- CHD7 (chromodomain helicase DNA binding protein 7)
- COL10A1 (collagen type X alpha 1 chain)
- CRX (cone-rod homeobox)
- DLG2 (discs large MAGUK scaffold protein 2)
- DYNLRB2 (dynein light chain roadblock-type 2)
- EFEMP1 (EGF-like fibulin extracellular matrix protein 1)
- ETNK1 (ethanolamine kinase 1)
- FAM13A (family with sequence similarity 13 member A)
- FBN1 (fibrillin 1)
- FBN3 (fibrillin 3)
- FLT1 (fms related receptor tyrosine kinase 1)
- FRMPD2 (FERM and PDZ domain containing 2)
- FXYD2 (FXYD domain containing ion transport regulator 2)
- FZD10 (frizzled class receptor 10)
- GDPD1 (glycerophosphodiester phosphodiesterase domain containing 1)
- GGACT (gamma-glutamylamine cyclotransferase)
- GJD2 (gap junction protein delta 2)
- GNB3 (G protein subunit beta 3)
- GNGT2 (G protein subunit gamma transducin 2)
- GPD2 (glycerol-3-phosphate dehydrogenase 2)
- GRIA4 (glutamate ionotropic receptor AMPA type subunit 4)
- GRIN2B (glutamate ionotropic receptor NMDA type subunit 2B)
- HFE (homeostatic iron regulator)
- HIVEP3 (HIVEP zinc finger 3)
- HSF5 (heat shock transcription factor 5)
- KCNA4 (potassium voltage-gated channel subfamily A member 4)
- KCNJ2 (potassium inwardly rectifying channel subfamily J member 2)
- KCNMA1 (potassium calcium-activated channel subfamily M alpha 1)
- KCNQ5 (potassium voltage-gated channel subfamily Q member 5)
- KIRREL1 (kirre like nephrin family adhesion molecule 1)
- LAMA2 (laminin subunit alpha 2)
- LBH (LBH regulator of Wnt signaling pathway)
- LMCD1 (LIM and cysteine rich domains 1)
- LRATD2 (LRAT domain containing 2)
- LRIT2 (leucine rich repeat, Ig-like and transmembrane domains 2)
- LRMDA (leucine rich melanocyte differentiation associated)
- LRPPRC (leucine rich pentatricopeptide repeat containing)
- LRRC4C (leucine rich repeat containing 4C)
- MAD1L1 (mitotic arrest deficient 1 like 1)
- MAD2L1 (mitotic arrest deficient 2 like 1)
- ME3 (malic enzyme 3)
- MNAT1 (MNAT1 component of CDK activating kinase)
- MYO1D (myosin ID)
- MYRF (myelin regulatory factor)
- NFIA (nuclear factor I A)
- NOG (noggin)
- NPC2 (NPC intracellular cholesterol transporter 2)
- NPLOC4 (NPL4 homolog, ubiquitin recognition factor)
- NPPC (natriuretic peptide C)
- NRIP1 (nuclear receptor interacting protein 1)
- ORMDL2 (ORMDL sphingolipid biosynthesis regulator 2)
- PBX1 (PBX homeobox 1)
- PCBP3 (poly(rC) binding protein 3)
- PDE11A (phosphodiesterase 11A)
- PIK3C3 (phosphatidylinositol 3-kinase catalytic subunit type 3)
- PLA2G15 (phospholipase A2 group XV)
- PLXNA2 (plexin A2)
- POU3F2 (POU class 3 homeobox 2)
- PRKCH (protein kinase C eta)
- PRL (prolactin)
- PRSS56 (serine protease 56)
- RASGEF1B (RasGEF domain family member 1B)
- RASGRF1 (Ras protein specific guanine nucleotide releasing factor 1)
- RBFOX1 (RNA binding fox-1 homolog 1)
- RCBTB1 (RCC1 and BTB domain containing protein 1)
- RORB (RAR related orphan receptor B)
- RPS6KA3 (ribosomal protein S6 kinase A3)
- RTN1 (reticulon 1)
- SCAF11 (SR-related CTD associated factor 11)
- SCRG1 (stimulator of chondrogenesis 1)
- SHISA6 (shisa family member 6)
- SIX6 (SIX homeobox 6)
- SKA2 (spindle and kinetochore associated complex subunit 2)
- SLC14A2 (solute carrier family 14 member 2)
- SLC16A1 (solute carrier family 16 member 1)
- SLC30A10 (solute carrier family 30 member 10)
- SNAP91 (synaptosome associated protein 91)
- SPAG4 (sperm associated antigen 4)
- SPSB2 (splA/ryanodine receptor domain and SOCS box containing 2)
- TAFA4 (TAFA chemokine like family member 4)
- TCF7L2 (transcription factor 7 like 2)
- TEX14 (testis expressed 14, intercellular bridge forming factor)
- TFAP2A (transcription factor AP-2 alpha)
- TFAP2B (transcription factor AP-2 beta)
- TFAP2D (transcription factor AP-2 delta)
- TJP2 (tight junction protein 2)
- TOX (thymocyte selection associated high mobility group box)
- TSHZ3 (teashirt zinc finger homeobox 3)
- USP2 (ubiquitin specific peptidase 2)
- VIPR2 (vasoactive intestinal peptide receptor 2)
- WNT7B (Wnt family member 7B)
- ZBTB38 (zinc finger and BTB domain containing 38)
- ZEB2 (zinc finger E-box binding homeobox 2)
- ZIC2 (Zic family zinc finger 2)
- ZMAT4 (zinc finger matrin-type 4)
- ZNF281 (zinc finger protein 281)
- ZNF366 (zinc finger protein 366)
- ZSCAN9 (zinc finger and SCAN domain containing 9)
